microRNA set: Tongue Neoplasms
Species: Homo sapiens
Database: miEAA, MNDR precursor

microRNAs (12):
- hsa-mir-1184-1
- hsa-mir-509-1
- hsa-mir-663a
- hsa-mir-664a
- hsa-mir-124-2
- hsa-mir-451a
- hsa-mir-203a
- hsa-mir-124-3
- hsa-mir-371a
- hsa-mir-486-1
- hsa-mir-151a
- hsa-mir-1972-1
